Organism: Homo sapiens
Source: Enrichr library Rummagene signatures
Set type: gene sets mined from supplementary tables of open-access papers
Resource: https://rummagene.com/

Labelled up (336):
ABHD8 ABR ACOT7 ADGRA1 ADGRB2 ADGRL1 AGAP3 AGRN AHDC1 ANKRD13B AP2A1 ARHGAP33 ARHGDIA ARID1A ARX ASPHD1 ATCAY ATG101 ATN1 ATP5F1D ATP6V0C ATXN7L2 AZIN2 B4GALNT1 BBLN
BCAR1 BCL2L2 BCL9L BCR BRD4 BRPF3 BRSK1 BRSK2 BTBD2 CACNA1H CACNG4 CACNG7 CAMSAP3 CARS1 CASKIN1 CBARP CBX4 CBX6 CCDC124 CCDC85B CDC20 CDK11A CDK11B CDK2AP2 CDK5R2
CELF3 CELSR1 CEP170B CHAC1 CHERP CHID1 CHPF CIC CIZ1 CKB CLIP3 CLPTM1 CNOT3 CPTP CRIP2 CTDNEP1 CTXN1 CYTH2 DBN1 DCHS1 DDRGK1 DGKZ DHCR24 DLGAP3 DLGAP4
DLX2 DLX5 DLX6 DMWD DPYSL4 DTX1 DUSP8 DVL3 DYRK1B ECEL1 EEF1A2 EGR1 EIF1 ELAVL3 ELFN1 EOLA1 EOLA2 EPN1 ERF EVI5L FAM110A FAM131A FAM171A2 FAM222B FASN
FBRS FBRSL1 FBXL16 FBXL19 FHIP1B FOXG1 FOXP4 FSCN1 GDAP1L1 GIT1 GNB2 GPR137 GPRIN1 GRIK5 GRINA GRK2 H1-10 H2AC4 H2AC8 H2AX H2BC5 HCFC1 HCN4 HDGFL2 HECTD3
HMGA1 HSPBP1 IER5L INTS1 IQSEC1 IQSEC3 IRF2BPL ISG20L2 ISLR2 ISYNA1 JAG2 JPH3 JUN KCNC3 KCNQ2 KCTD13 KDELR1 KHSRP KIF26A KIF3C KIFC2 KLHDC3 KLHL17 LIMD2 LIN37
LINGO1 LMTK3 LRFN1 LRFN3 LRFN4 LRRC47 LRRC4B LZTS1 MAP3K10 MAPK8IP1 MARK2 MARK4 MAZ MEGF8 MEIS3 MEIS3P1 MEIS3P2 MEN1 MEX3B MFSD12 MGAT4B MGRN1 MIDN MIER2 MLLT1
MLST8 MMP15 MMP17 MNT MRPL10 MSI1 MTSS2 MVD NAA60 NACAD NACC1 NCOR2 NLGN2 NOC4L NOVA2 NPDC1 NRARP NRSN2 NRXN2 NUMBL NYAP1 OSBP2 PAF1 PAK4 PALM
PANX2 PARD6A PCSK1N PDK2 PDZD4 PIK3R2 PIP5K1C PITPNM1 PLD3 PLPPR2 PLPPR3 PMPCA PNPLA6 POLR2E POLR2L PPDPF PPFIA3 PPP1R26 PPP1R9B PPP6R1 PRCC PRDM12 PRKCSH PRR12 PRR7
PRRC2A PTPRF PTPRS PUSL1 RAB11B RAB3A RAB40C RAB4B RAC3 RARA RCOR2 REEP2 REXO1 RGMA RGS12 RHBDD2 RIPOR1 RITA1 RNF123 RNF126 RNF145 RNF26 RNF44 RPL28 RPLP1
RPS16 RTL8A RTL8B RTL8C RTN4R RUNDC3A SAC3D1 SAFB SAMD1 SBK1 SCAF1 SEMA6B SEMA6C SEPTIN5 SETD1A SETD1B SGTA SH2D3C SH3GL1 SHANK1 SKI SLC25A22 SLC25A23 SLC27A4 SLC29A4
SLC32A1 SLC7A5 SLC8A2 SMPD3 SNAPC2 SOX1 SOX12 SPATA2L SPEG SPINDOC SPNS1 SPTBN2 SSBP3 SSBP4 ST3GAL2 STK40 STRN4 SUFU SYT3 TBC1D17 TESK1 TLCD3B TLE5 TLNRD1 TM7SF2
TMEM121 TMEM132A TMEM184B TMEM198 TMEM39B TMEM59L TMUB1 TOLLIP TPGS1 TSPOAP1 TTBK1 TTYH3 TUBB3 UBALD1 UBALD2 UBE2S UQCRH UQCRHL VEGFA WBP2 WDR18 WIZ XKR7 YARS1 YPEL1
YPEL3 ZBTB45 ZC3H4 ZMIZ1 ZMIZ2 ZNF362 ZNF503 ZNF513 ZNF580 ZNRD2 ZSWIM4

Gene list: PMC8761019-ACEL-21-e13541-s004.xlsx-Up In Aged brain-Ensembl
Study: PMC8761019
